Gene set: Mouse 11 Lamp5
Species: Mus musculus
Database: Enrichr library Allen Brain Atlas 10x scRNA 2021
Set type: marker genes of a cell type
Resource: https://portal.brain-map.org/

Up-regulated or higher (22):
- Chrna7 (cholinergic receptor, nicotinic, alpha polypeptide 7)
- Ogfrl1 (opioid growth factor receptor-like 1)
- Vrk1 (vaccinia related kinase 1)
- B3glct (beta-3-glucosyltransferase)
- Exoc1 (exocyst complex component 1)
- Tshz1 (teashirt zinc finger family member 1)
- Tmem196 (transmembrane protein 196)
- Prkar2b (protein kinase, cAMP dependent regulatory, type II beta)
- Vat1l (vesicle amine transport protein 1 like)
- Grik2 (glutamate receptor, ionotropic, kainate 2 (beta 2))
- Asxl3 (ASXL transcriptional regulator 3)
- Sgk1 (serum/glucocorticoid regulated kinase 1)
- Mn1 (Mn1 proto-oncogene, transcriptional regulator)
- Macrod1 (mono-ADP ribosylhydrolase 1)
- Csdc2 (cold shock domain containing C2, RNA binding)
- Tbc1d8b (TBC1 domain family, member 8B)
- Dock10 (dedicator of cytokinesis 10)
- Deptor (DEP domain containing MTOR-interacting protein)
- Bex4 (brain expressed X-linked 4)
- Rnf128 (ring finger protein 128)
- Klhl13 (kelch-like 13)
- Ptpro (protein tyrosine phosphatase receptor type O)

Down-regulated or lower (19):
Cit, Dlgap2, Dmd, Elavl4, Enc1, Fbxw7, Fmn2, Fut9, Gria1, Kcnj3, Opcml, Osbpl6, Samd12, Setbp1, Slc24a2, Gda, Stxbp5l, Tnr, Ywhaq
